# maintenance of organelle location

Organism: Homo sapiens
Source: Harmonizome dataset GO Biological Process Annotations 2015
Set type: biological process

Any process in which an organelle is maintained in a specific location within a cell and prevented from moving elsewhere. (Gene Ontology, GO_0051657)

Genes (7):
ARHGAP21, ALB, ASPM, UVRAG, TBCCD1, POLR2M, ATP2A1

Link: http://amigo.geneontology.org/amigo/term/GO:0051657
